Organism: Homo sapiens
Source: miEAA, NPInter mature

microRNAs (4):
hsa-miR-3529-5p hsa-miR-196b-3p hsa-miR-331-3p hsa-miR-379-3p

microRNA set: MARK3
